Organism: Danio rerio
Source: Gene Ontology annotations
Aspect: molecular function
Evidence codes: IBA biological aspect of ancestor; IEA electronic annotation; ISS sequence or structural similarity

Genes annotated directly (3):
- abhd2a (abhydrolase domain containing 2, acylglycerol lipase a): enables, ISS
- abhd2b (abhydrolase domain containing 2, acylglycerol lipase b): enables, ISS
- lrp2b (low density lipoprotein receptor-related protein 2b): enables, IBA

Genes annotated directly: enables, IEA (7):
esr1, esr2a, esr2b, esrra, esrrb, esrrga, esrrgb

Further genes annotated to more specific terms (21):
crhr1, mrap, oxtrb, slc40a1, mc3r, adra2a, adra2c, adrb3a, slc16a2, gcgra, gcgrb, slc39a9, ttr, thrb, oxtra, gper1, adra2da, adra2db, npr2, npr3, crhr2

GO term: hormone binding
Binding to an hormone, a naturally occurring substance secreted by specialized cells that affect the metabolism or behavior of cells possessing functional receptors for the hormone. Hormones may be produced by the same, or different, cell as express the receptor.
Identifier: GO:0042562
Parent terms: is a binding
Child terms with annotated genes: androgen binding (1); peptide hormone binding (11); epinephrine binding (5); thyroid hormone binding (3); steroid hormone binding (4)
